Organism: Rattus norvegicus
Source: Gene Ontology annotations
Aspect: cellular component
Evidence codes: IBA biological aspect of ancestor; IEA electronic annotation; ISO sequence orthology

Genes annotated directly (2):
- Nipbl: part of, IEA; ISO
- Mau2 (MAU2 sister chromatid cohesion factor): part of, IBA; IEA; ISO

GO term: Scc2-Scc4 cohesin loading complex
A eukaryotically conserved heterodimeric protein complex (comprising adherin and the chromatid cohesion factor MAU2/Scc4/Ssl3) required for the loading of a cohesin, complex onto DNA.
Identifier: GO:0090694
Synonyms: Mis4-Ssl3 cohesin loading complex
Parent terms: is a SMC loading complex
